Organism: Sus scrofa
Source: Gene Ontology annotations
Aspect: biological process
Evidence codes: IBA biological aspect of ancestor; IEA electronic annotation

Genes annotated directly (2):
- CHRM2 (cholinergic receptor muscarinic 2): involved in, IBA
- CHRM3 (cholinergic receptor muscarinic 3): involved in, IBA

Genes annotated directly: involved in, IEA (6):
ADRA2A, ADRA2B, ADRA2C, ADRB2, NMU, TACR2

Further genes annotated to more specific terms (29):
SETD3, RGS2, TRPV4, OXT, MYLK, KCNMA1, F2R, BDKRB1, INS, CTTN, ZDHHC21, EDN3, SPX, DOCK5, GPER1, EDN2, SPHK1, MYOCD, CALHM5, SOD1, ATP2B1, EDN1, ADRB3, OXTR, RHOA,
TACR1, ADRA1A, SRF, PGR

GO term: regulation of smooth muscle contraction
Any process that modulates the frequency, rate or extent of smooth muscle contraction.
Identifier: GO:0006940
Parent terms: is a regulation of muscle contraction
Regulates: regulates smooth muscle contraction
Child terms with annotated genes: regulation of vascular associated smooth muscle contraction (5); negative regulation of smooth muscle contraction (9); positive regulation of smooth muscle contraction (17); regulation of uterine smooth muscle contraction (6); regulation of gastro-intestinal system smooth muscle contraction (1)
